Organism: Mus musculus
Source: CellMarker 2.0
Tissue: Undefined
Condition: normal

Marker genes (3):
- Cd34 (CD34 antigen): experiment (PMID 16728561)
- Ptprc (protein tyrosine phosphatase receptor type C): experiment (PMID 32203131)
- Itga2b (integrin alpha 2b): reported as CD41; experiment (PMID 32203131)

Cell type: Hematopoietic progenitor cell, Undefined
Cell Ontology: CL:0002031
Papers: Tal1/Scl gene transduction using a lentiviral vector stimulates highly efficient hematopoietic cell differentiation from common marmoset (Callithrix jacchus) embryonic stem cells. Stem cells (Dayton, Ohio) 2006 (PMID 16728561) | Embryonic endothelial evolution towards first hematopoietic stem cells revealed by single-cell transcriptomic and functional analyses. Cell research 2020 (PMID 32203131)
